microRNA set: melanocyte differentiation (GO:0030318)
Species: Homo sapiens
Database: miEAA, GO Annotations indirect mature

microRNAs (201):
hsa-miR-221-5p hsa-miR-186-5p hsa-miR-4711-3p hsa-miR-4794 hsa-miR-589-5p hsa-miR-4295 hsa-miR-92a-3p hsa-miR-6720-5p hsa-miR-371a-5p hsa-miR-223-3p hsa-miR-6867-5p hsa-miR-4638-5p hsa-miR-4305 hsa-miR-224-5p hsa-miR-1307-3p hsa-miR-19a-3p hsa-miR-34a-5p hsa-miR-548f-5p hsa-miR-4280 hsa-miR-4712-3p hsa-miR-548aw hsa-miR-382-3p hsa-miR-7161-3p hsa-miR-513a-5p hsa-miR-6828-5p
hsa-miR-301a-3p hsa-miR-146b-5p hsa-miR-136-5p hsa-miR-3938 hsa-miR-1183 hsa-miR-218-5p hsa-miR-6746-5p hsa-miR-499a-3p hsa-miR-1305 hsa-miR-4252 hsa-miR-3974 hsa-miR-216a-5p hsa-miR-98-5p hsa-miR-488-5p hsa-miR-6515-5p hsa-miR-675-5p hsa-miR-2115-5p hsa-miR-6771-5p hsa-miR-8063 hsa-miR-6812-3p hsa-miR-3163 hsa-miR-599 hsa-miR-7703 hsa-miR-371b-5p hsa-miR-6716-3p
hsa-miR-4768-3p hsa-miR-6780a-3p hsa-miR-548aj-5p hsa-miR-499a-5p hsa-miR-4659b-3p hsa-miR-23a-3p hsa-miR-549a-3p hsa-miR-5684 hsa-miR-551b-5p hsa-miR-4701-3p hsa-miR-1262 hsa-miR-4524b-3p hsa-miR-21-5p hsa-miR-3135b hsa-miR-3161 hsa-miR-302b-5p hsa-miR-95-5p hsa-miR-3666 hsa-miR-5692b hsa-miR-19b-3p hsa-miR-134-5p hsa-miR-6840-5p hsa-miR-4786-5p hsa-miR-1910-3p hsa-miR-7975
hsa-miR-616-5p hsa-miR-6849-3p hsa-miR-375-3p hsa-miR-7844-5p hsa-miR-193b-3p hsa-miR-3156-5p hsa-miR-1249-5p hsa-miR-221-3p hsa-miR-574-5p hsa-miR-1292-3p hsa-miR-6736-5p hsa-miR-340-5p hsa-miR-516b-5p hsa-miR-548g-5p hsa-miR-3682-5p hsa-miR-1303 hsa-miR-147a hsa-miR-3679-3p hsa-miR-5690 hsa-miR-548x-5p hsa-miR-516a-3p hsa-miR-517-5p hsa-miR-548ah-3p hsa-miR-4715-3p hsa-miR-4683
hsa-miR-516b-3p hsa-miR-298 hsa-miR-96-5p hsa-let-7b-5p hsa-miR-101-3p hsa-miR-4774-5p hsa-miR-508-5p hsa-miR-181a-5p hsa-miR-5706 hsa-miR-130b-3p hsa-miR-506-3p hsa-miR-4430 hsa-miR-302d-5p hsa-miR-181c-5p hsa-miR-766-3p hsa-miR-6512-3p hsa-miR-4778-3p hsa-miR-335-5p hsa-miR-454-3p hsa-miR-548ae-3p hsa-miR-6888-5p hsa-miR-4477b hsa-miR-122-5p hsa-miR-20a-5p hsa-miR-147b-3p
hsa-let-7c-5p hsa-miR-4671-3p hsa-miR-1299 hsa-miR-2114-5p hsa-miR-155-5p hsa-miR-4433a-3p hsa-miR-2113 hsa-miR-1468-3p hsa-miR-6511a-5p hsa-miR-4753-5p hsa-miR-3164 hsa-miR-6797-5p hsa-miR-554 hsa-miR-124-3p hsa-miR-4738-3p hsa-miR-7856-5p hsa-miR-548am-3p hsa-miR-4668-3p hsa-miR-4793-3p hsa-miR-6818-5p hsa-miR-6820-3p hsa-miR-6869-5p hsa-miR-144-5p hsa-miR-4762-5p hsa-miR-548aj-3p
hsa-miR-548j-3p hsa-miR-210-3p hsa-miR-4490 hsa-miR-3118 hsa-miR-4299 hsa-miR-548aq-3p hsa-miR-6881-3p hsa-miR-7977 hsa-miR-4659a-3p hsa-miR-5692c hsa-miR-4793-5p hsa-miR-3925-5p hsa-miR-182-5p hsa-miR-222-3p hsa-miR-301b-3p hsa-miR-4504 hsa-miR-6807-5p hsa-miR-526b-5p hsa-miR-372-5p hsa-miR-130a-3p hsa-miR-8087 hsa-miR-214-3p hsa-miR-137-3p hsa-miR-539-3p hsa-miR-106a-3p
hsa-miR-504-3p hsa-miR-6783-5p hsa-miR-4668-5p hsa-miR-1827 hsa-miR-6830-5p hsa-miR-26b-5p hsa-miR-889-3p hsa-miR-7111-3p hsa-miR-433-5p hsa-miR-548c-3p hsa-miR-548x-3p hsa-miR-6080 hsa-miR-373-5p hsa-miR-542-3p hsa-miR-5588-3p hsa-miR-4782-5p hsa-miR-4432 hsa-miR-664a-5p hsa-miR-2054 hsa-miR-3064-3p hsa-miR-8073 hsa-miR-6502-3p hsa-miR-7162-5p hsa-miR-3652 hsa-miR-199b-5p
hsa-miR-135b-5p
